# autophagosome assembly

Organism: Gallus gallus
Source: Gene Ontology annotations
Aspect: biological process
Evidence codes: IBA biological aspect of ancestor; IEA electronic annotation; ISS sequence or structural similarity

The formation of a double membrane-bounded structure, the autophagosome, that occurs when a specialized membrane sac, called the isolation membrane, starts to enclose a portion of the cytoplasm.

Genes annotated directly (7):
- WDR45B (WD repeat domain 45B): involved in, IEA; ISS
- RB1CC1 (RB1 inducible coiled-coil 1): involved in, IEA; IBA
- WIPI2 (WD repeat domain, phosphoinositide interacting 2): involved in, ISS
- TMEM173 (transmembrane protein 173): involved in, IBA; IEA; ISS
- ATP2A2 (ATPase sarcoplasmic/endoplasmic reticulum Ca2+ transporting 2): involved in, IBA; IEA; ISS
- TMEM41B (transmembrane protein 41B): involved in, ISS; IBA
- RAB33B (RAB33B, member RAS oncogene family): involved in, ISS; IBA; IEA

Genes annotated directly: involved in, IBA (9):
ATG2A GABARAPL2 MAP1LC3B RAB19 RAB43 TCIRG1 TP53INP1 ULK2 ULK3

Genes annotated directly: involved in, IBA; IEA (15):
- AMBRA1 (autophagy and beclin 1 regulator 1)
- ATG10 (autophagy related 10)
- ATG101 (autophagy related 101)
- ATG14 (autophagy related 14)
- ATG3 (autophagy related 3)
- ATG4A (autophagy related 4A cysteine peptidase)
- ATG4B (autophagy related 4B cysteine peptidase)
- ATG4C (autophagy related 4C cysteine peptidase)
- ATG7 (autophagy related 7)
- BECN1 (beclin 1)
- ELAPOR1 (endosome-lysosome associated apoptosis and autophagy regulator 1)
- RAB23 (RAB23, member RAS oncogene family)
- TP53INP2 (tumor protein p53 inducible nuclear protein 2)
- ULK1 (unc-51 like autophagy activating kinase 1)
- VMP1 (vacuole membrane protein 1)

Genes annotated directly: involved in, IEA (12):
AP4M1, ATG12, ATG13, ATG16L2, ATG5, ATG9A, PIK3C3, RAB7A, RUFY4, TRAF6, TRIM32, UBQLN1

Further genes annotated to more specific terms (9):
ARFIP2, BNIP3, LOC107055991, LRBA, PACS2, RETREG1, RETREG2, STBD1, TOM1

Identifier: GO:0000045
Synonyms: autophagic vacuole assembly; autophagosome biosynthesis; autophagosome formation
Parent terms: is a organelle assembly; is a autophagosome organization
Child terms with annotated genes: protein localization to phagophore assembly site (9); substrate localization to autophagosome (5)
